microRNA: gga-miR-1685-3p
Species: Gallus gallus
Database: miRDB v6.0
Method: targets predicted by MirTarget, scored from 50 to 100; a score above 80 is most likely real

Predicted targets, score 80 to 90 (77):
- ADAM10 (ADAM metallopeptidase domain 10)
- AEBP2 (AE binding protein 2)
- ANAPC10 (anaphase promoting complex subunit 10)
- ARVCF (armadillo repeat gene deleted in velocardiofacial syndrome)
- AUH (AU RNA binding methylglutaconyl-CoA hydratase)
- BMPR2 (bone morphogenetic protein receptor type 2)
- C1GALT1 (core 1 synthase, glycoprotein-N-acetylgalactosamine 3-beta-galactosyltransferase 1)
- CA13 (carbonic anhydrase 13)
- CALHM6 (calcium homeostasis modulator family member 6)
- CDS1 (CDP-diacylglycerol synthase 1)
- CHIC2 (cysteine rich hydrophobic domain 2)
- CLDN20 (claudin 20)
- CLTB (clathrin light chain B)
- CNOT7 (CCR4-NOT transcription complex subunit 7)
- CNTD1 (cyclin N-terminal domain containing 1)
- CSDE1 (cold shock domain containing E1)
- DMGDH (dimethylglycine dehydrogenase)
- EML5 (EMAP like 5)
- EPC2 (enhancer of polycomb homolog 2)
- FGF14 (fibroblast growth factor 14)
- FNDC7 (fibronectin type III domain containing 7)
- FOXP1 (forkhead box P1)
- FYB1 (FYN binding protein 1)
- GABRG1 (gamma-aminobutyric acid type A receptor gamma1 subunit)
- GALE (UDP-galactose-4-epimerase)
- GID8 (GID complex subunit 8)
- GOLGA3 (golgin A3)
- GPD1L (glycerol-3-phosphate dehydrogenase 1 like)
- HDX (highly divergent homeobox)
- HNRNPKL (heterogeneous nuclear ribonucleoprotein K like)
- IGF2BP3 (insulin like growth factor 2 mRNA binding protein 3)
- INO80D (INO80 complex subunit D)
- JMJD1C (jumonji domain containing 1C)
- KCNA6 (potassium voltage-gated channel subfamily A member 6)
- KCTD7 (potassium channel tetramerization domain containing 7)
- KIAA0753 (KIAA0753)
- LIPML4 (lipase member M-like 4)
- LOC396380 (glutathione transferase)
- LRCH2 (leucine rich repeats and calponin homology domain containing 2)
- MAPK8 (mitogen-activated protein kinase 8)
- MARCHF7 (membrane associated ring-CH-type finger 7)
- NCBP3 (nuclear cap binding subunit 3)
- NECTIN3 (nectin cell adhesion molecule 3)
- NPAS3 (neuronal PAS domain protein 3)
- NSUN3 (NOP2/Sun RNA methyltransferase family member 3)
- PLAU (plasminogen activator, urokinase)
- PPIP5K2 (diphosphoinositol pentakisphosphate kinase 2)
- PRDM15 (PR/SET domain 15)
- PREPL (prolyl endopeptidase-like)
- PXMP4 (peroxisomal membrane protein 4)
- RAB36 (RAB36, member RAS oncogene family)
- RAD23B (RAD23 homolog B, nucleotide excision repair protein)
- RAP1B (RAP1B, member of RAS oncogene family)
- RNF126 (ring finger protein 126)
- RNF144B (ring finger protein 144B)
- SELENOS (selenoprotein S)
- SIM1 (SIM bHLH transcription factor 1)
- SLC2A11L1 (solute carrier family 2 member 11-like 1)
- SLC2A12 (solute carrier family 2 member 12)
- SLX4IP (SLX4 interacting protein)
- SNAP29 (synaptosome associated protein 29)
- SSBP1 (single stranded DNA binding protein 1)
- SSR1 (signal sequence receptor subunit 1)
- STRN3 (striatin 3)
- TENM3 (teneurin transmembrane protein 3)
- TM4SF18 (transmembrane 4 L six family member 18)
- TNFRSF11B (TNF receptor superfamily member 11b)
- TPP2 (tripeptidyl peptidase 2)
- TROVE2 (TROVE domain family member 2)
- TUBB2A (tubulin, beta 2A class IIa)
- UBE2D3 (ubiquitin conjugating enzyme E2 D3)
- UGDH (UDP-glucose 6-dehydrogenase)
- USP24 (ubiquitin specific peptidase 24)
- XG (Xg glycoprotein)
- XRN1 (5'-3' exoribonuclease 1)
- YME1L1 (YME1 like 1 ATPase)
- ZDHHC21 (zinc finger DHHC-type containing 21)

Predicted targets, score 90 to 100 (28):
FAM126B, GAREM1, RNF186, RUFY2, LDLRAP1, RAB23, CPEB4, APOOL, SAP30, TMEM161B, ARL8B, GATC, MMD, N4BP2, CREBBP, GNA13, FCHSD2, DNM3, SEC22B, EPG5, PANK3, MED13L, TOB1, SPIA4, GRIN1,
CPEB3, UBR3, NDUFA5

Transcript models since retired from RefSeq, score 80 or more (50):
XM_015291480, XM_015293121, XM_015299022, XM_015291474, XM_015275173, XM_015299023, XM_015284829, XM_003641410, XM_004941933, XM_015288439, XM_015289465, XM_015287271, XM_015293118, XM_004935456, XM_004939624, XM_015293177, XM_015278281, XM_015275967, XM_015289468, XM_015300424, XM_015275227, XM_015299021, XM_015283966, XM_004935457, XM_004941932,
XM_015279349, XM_015288597, XM_015275777, XM_015293116, XM_015299020, XM_004944560, XM_015280105, XM_015275673, XM_429858, XM_004934392, XM_015279348, XM_015290680, XM_015279351, XM_015282608, XM_015274273, XM_015289883, XM_015283899, XM_004946168, XM_015287339, XM_015278302, XM_015288839, XM_015288829, XM_015291974, XM_015289467, XM_003641409
